Organism: Mus musculus
Source: Gene Ontology annotations
Aspect: biological process
Evidence codes: IDA direct assay; IMP mutant phenotype; ISO sequence orthology

Genes annotated directly (4):
- Epha2 (Eph receptor A2): acts upstream of or within, IMP PMID:19443703
- Foxc1 (forkhead box C1): involved in, IMP PMID:22171010
- Ngp (neutrophilic granule protein): involved in, IDA PMID:21518852
- Vash1 (vasohibin 1): acts upstream of or within, ISO PMID:20133819

GO term: negative regulation of lymphangiogenesis
Any process that stops, prevents or reduces the frequency, rate or extent of lymphangiogenesis.
Identifier: GO:1901491
Synonyms: down regulation of lymph vessel formation; down regulation of lymphangiogenesis; down-regulation of lymph vessel formation; down-regulation of lymphangiogenesis; downregulation of lymph vessel formation; downregulation of lymphangiogenesis
Parent terms: is a negative regulation of developmental process; is a regulation of lymphangiogenesis
Regulates: negatively regulates lymphangiogenesis
